Factor: Mafg (Maf bZIP transcription factor G)
Species: Mus musculus
Database: ChIP-Atlas target genes
Method: ChIP-seq peaks within 1 kb of the transcription start site, averaged over public experiments; at most 1,000 genes are listed

Genes ranked by mean peak score (311):
Ankrd55, Ubc, Ftl1, Tbcel, Asmt, Brd2, Cxcl5, Prdx1, Ypel5, Nqo1, Oasl1, Txn1, Atf1, Aox1, Txnrd1, Gclm, Sod1, Chpf2, Psmd7, Srpk2, Me1, Vcp, Psmd1, Abcf3, Abcb6,
Adrm1, Gsta4, Srxn1, Ptges3, Lrrfip2, Slc3a2, Taf1a, Fam111a, Becn1, Psmd5, Sspn, Fmn1, Gsr, Rex1bd, Psma3, Keap1, Hsp90ab1, Lrp8, Psma2, Mrpl32, Zfp566, Ifi204, Gsta13, Cox20, Snrpc,
Agfg1, Spata45, Sord, Gsta1, H6pd, Ap1g1, Agrp, Clip1, Numbl, Tmem209, Ssmem1, Or8c9, Fam219a, Dnai1, Ikbkg, Cxcl10, Dzip1l, Birc6, Batf2, Treml4, Acyp2, Il6, Gm13283, Ubap1, Dynlt4,
Btbd19, Psmd4, Cd151, Nsfl1c, Zfand5, Cbr3, Cdc45, Tedc2, Psmd11, Mocos, Dynlt1b, Trim12a, Zfp791, Psmd3, Cyp2t4, Dpf2, Psma5, Psma1, Psmd6, Usp14, Rheb, Atp5po, Clcf1, Psmb7, Srp19,
Zwint, Psmd14, Ifnz, Plaa, Ubxn4, Mdn1, Dst, Bend6, Nploc4, Rad23a, Bbln, Atp6v0a1, Sfi1, Tubb4b, Psmb6, Nol3, Fbxo8, Cep44, Parp16, Ddhd1, Zfp1, Sqstm1, Pdia6, Zer1, Psmd12,
Psmb3, Stam2, 1110002E22Rik, Spta1, Tbk1, Psma6, Gsta5, Canx, Psmc2, Aspscr1, Eif1ax, Psmc5, Ftsj3, Ran, H3c6, Trim6, Coasy, Ptprn, Zfp418, Cdc42se1, Mafg, Zfp869, Kmt2d, Gpatch1, Efhd2,
Ly96, Aff1, Blmh, Nrdc, Gabarapl1, Fbxo30, Nme1, Epdr1, Cltc, Lrrc49, Smg5, Mdc1, Abcd4, Klc1, Impact, Fam32a, Olfm2, Ss18l1, Rbbp7, Psma7, Gpr84, Txnl1, Anxa7, E2f6, Klra10,
Faf1, Rtel1, Cenpu, Flywch1, Spata31e2, Srsf2, Mfsd11, Sack1h, Ywhag, Or8c16, Ubqln2, Psmb4, Hdgf, Traf3, Blcap, Timm13, Procr, Osgin1, Or4c52, Midn, Klk5, Nfe2l2, Larp4, Cmss1, Psmc3,
Cwc22, Or8b40, Itfg2, Psph, Cct6a, Rpl5, Snrnp35, Sema4d, Plekhh3, Lamc1, Hgs, Gtf2a1, Arl16, Rad23b, Cdk14, Ufl1, Psmb1, Brpf1, Uspl1, Or8d2b, Tex19.1, Ghitm, G3bp1, Fetub, Zmynd8,
Hspa4, Zfand2a, Setd1a, Ranbp2, Ubb, Tax1bp1, Phf8, Or8b3b, Etfrf1, Tfap4, Pla2g6, Ibtk, Commd9, Zc2hc1c, Acyp1, Slc38a7, Taldo1, Pnpla8, Prepl, Ankle1, Afg2b, Psma4, AY074887, Trmt1, Rbm27,
Fam133b, Rptor, Dynlt1f, Dynlt1c, Tmt1a, Smim3, Pcbp1, Lin37, Gabpb2, Cpxm1, Zfp112, Ip6k2, Sval1, Ino80, Irgm1, Hsf2, Pir, Pex12, Mapk9, Yju2b, Zbtb6, Or8b57, Nmt1, Zscan21, Josd1,
Vdac1, Tmem41b, Sfxn5, Map2k7, Gnai2, Gaa, Bpnt2, Serpinb9, Dzip3, Cip2a, Sfswap, Actr10, Alkbh5, Ubr2, Trex1, Tgif1, Rab5if, Ap1m1, Nrp, Akap8l, Zfp407, Pafah1b1, Smarcc1, Gapdh, Prcc,
Rtca, Nhlrc2, Dclre1a, Atp6v1h, Psmc6, Ube2i, Zyx, Ywhab, Pomp, Tsr2, Maf
